Organism: Xenopus tropicalis
Source: Alliance of Genome Resources disease annotations
Evidence codes: IEA electronic annotation

Associated genes (1):
- smpd1 (sphingomyelin phosphodiesterase 1): implicated via orthology, IEA based on SMPD1 (Hsa)

Disease: Niemann-Pick disease type B
A Niemann-Pick disease characterized by visceral involvement only and survival into adulthood that has material basis in an autosomal recessive mutation of the SMPD1 gene on chromosome 11p15.4.
Identifier: DOID:0070112
Synonyms: acid sphingomyelinase deficiency, visceral type; Niemann Pick's disease type B; Niemann-Pick disease, adult non neuronopathic; Niemann-Pick disease, non neuronopathic type; Niemann-Pick disease, visceral; sphingomyelin/cholesterol lipidosis
Parent terms: is a Niemann-Pick disease
